# PIK3R1

Organism: Homo sapiens
Source: Enrichr library BioPlex 2017
Set type: proteins that physically interact with the named protein or belong to its complex
Resource: http://bioplex.hms.harvard.edu/

Genes (13):
DEFA5 VSIG4 HAVCR2 TGFBR2 PDGFRB IL20RA PIK3R3 NLGN3 PIK3R2 FLRT1 SNX32 RNF19B PCBP1
